Organism: Rattus norvegicus
Source: miEAA, miRWalk GO mature

microRNAs (5):
rno-miR-30c-5p, rno-miR-30d-5p, rno-miR-30a-5p, rno-miR-30e-5p, rno-miR-30b-5p

microRNA set: GO0042771 dna damage response signal transduction by p53 class mediator resulting in induction of apoptosis
